Organism: Homo sapiens
Source: KEA3, Cheng.KSIN library
Content: kinase-substrate interactions compiled by Cheng and colleagues

Substrates (22):
JUN, LARP1, LRP6, CCNE1, ASAP2, BCL2L1, PKD2, MAPT, ANKS1A, BCL3, NIFK, DPYSL2, CTNNB1, NDRG1, RSBN1, TCF4, CDK9, MYC, ANKRD28, RXRA, MITF, SRSF1

Kinase: GSK3A (glycogen synthase kinase 3 alpha)
